Organism: Xenopus tropicalis
Source: Gene Ontology annotations
Aspect: biological process
Evidence codes: IBA biological aspect of ancestor

Genes annotated directly (2):
- rangrf (RAN guanine nucleotide release factor): involved in, IBA
- slmap (sarcolemma associated protein): involved in, IBA

GO term: regulation of membrane depolarization during cardiac muscle cell action potential
Any process that modulates the frequency, rate or extent of membrane depolarization during a cardiac muscle cell action potential.
Identifier: GO:1900825
Parent terms: is a regulation of membrane depolarization during action potential
Regulates: regulates membrane depolarization during cardiac muscle cell action potential
